quercetin 7-O-glucosyltransferase activity
Arabidopsis thaliana, Gene Ontology annotations

Catalysis of the transfer of a glucosyl group from UDP-glucose to the 7-hydroxy group of a quercetin molecule.

Identifier: GO:0080044
Parent terms: is a UDP-glucosyltransferase activity
Aspect: molecular function
Evidence codes: IBA biological aspect of ancestor; IDA direct assay

Genes annotated directly (17):
- DOGT1 (don-glucosyltransferase 1): enables, IDA PMID:15352060
- UGT71C1 (UDP-glucosyl transferase 71C1): enables, IDA PMID:15352060; IBA
- UGT71C2 (UDP-glucosyl transferase 71C2): enables, IDA PMID:15352060; IBA
- UGT71C4 (UDP-glucosyl transferase 71C4): enables, IDA PMID:15352060; IBA
- UGT73B1 (UDP-glucosyl transferase 73B1): enables, IDA PMID:15352060; IBA
- UGT73B2 (UDP-glucosyltransferase 73B2): enables, IDA PMID:15352060; IBA
- UGT73B4 (UDP-glycosyltransferase 73B4): enables, IDA PMID:15352060; IBA
- UGT73C6 (UDP-glucosyl transferase 73C6): enables, IDA PMID:15352060
- UGT74F1 (UDP-glycosyltransferase 74 F1): enables, IDA PMID:15352060; IBA
- UGT76D1 (UDP-glucosyl transferase 76D1): enables, IDA PMID:15352060; IBA
- UGT76E1 (UDP-glucosyl transferase 76E1): enables, IDA PMID:15352060; IBA
- UGT76E11 (UDP-glucosyl transferase 76E11): enables, IDA PMID:15352060; IBA
- UGT76E12 (UDP-glucosyl transferase 76E12): enables, IDA PMID:15352060; IBA
- UGT76E2 (UDP-glucosyl transferase 76E2): enables, IDA PMID:15352060; IBA
- UGT84B1 (UDP-glucosyl transferase 84B1): enables, IDA PMID:15352060; IBA
- UGT88A1 (UDP-glucosyl transferase 88A1): enables, IDA PMID:15352060
- UGT89B1 (UDP-glucosyl transferase 89B1): enables, IDA PMID:15352060

Genes annotated directly: enables, IBA (44):
UGT76C2, UGT73B5, UGT74E2, AT1G05675, AT5G38010, AT3G46720, AT2G29710, UGT74F2, UGT84B2, AT3G46690, UGT85A7, UGT85A1, AT3G55700, AT3G46700, UGT84A1, UGT71C5, UGT71C3, AT5G37950, AT2G31790, UGT71D1, AT4G36770, UGT76C1, UGT84A4, UGT85A4, AT3G55710,
AT3G46680, AT5G05900, AT5G38040, AT5G05890, UGT75B2, UGT85A2, UGT74B1, UGT73B3, UGT85A5, UGT76B1, AT5G05880, UGT75B1, IAGLU, AT4G14090, UGT74D1, UGT84A2, UGT84A3, UGT85A3, AT3G46650
